Organism: Gallus gallus
Source: Gene Ontology annotations
Aspect: biological process
Evidence codes: IBA biological aspect of ancestor; IEA electronic annotation; IMP mutant phenotype; ISS sequence or structural similarity

Genes annotated directly (4):
- ELOVL6: involved in, ISS
- ELOVL2: involved in, IMP (has input icosapentaenoic acid; has output (4Z,7Z,10Z,13Z,16Z)-docosa-4,7,10,13,16-pentaenoic acid; has input (4Z,7Z,10Z,13Z,16Z)-docosa-4,7,10,13,16-pentaenoic acid; has output tetracosapentaenoic acid) PMID:23173174
- ACSBG1 (acyl-CoA synthetase bubblegum family member 1): involved in, IBA
- GSTM2 (glutathione S-transferase mu 2 (muscle)): involved in, IEA

Further genes annotated to more specific terms (2):
ACOT7, ALOX5

GO term: long-chain fatty acid biosynthetic process
The chemical reactions and pathways resulting in the formation of a long-chain fatty acid. A long-chain fatty acid has an aliphatic tail containing 13 to 22 carbons.
Identifier: GO:0042759
Synonyms: long-chain fatty acid anabolism; long-chain fatty acid biosynthesis; long-chain fatty acid formation; long-chain fatty acid synthesis
Parent terms: is a long-chain fatty acid metabolic process; is a fatty acid biosynthetic process
Child terms with annotated genes: palmitic acid biosynthetic process (1); leukotriene A4 biosynthetic process (1)
